Curated Gene Ontology annotations of one organism
Evidence codes: EXP inferred from experiment; IC inferred by curator; IDA direct assay; IEP expression pattern; ISS sequence or structural similarity; NAS non-traceable author statement; ND no data

endoplasmic reticulum membrane (cellular component, GO:0005789)
- CYP81Q1 ((+)-piperitol/(+)-sesamin synthase CYP81Q1): located in, EXP PMID:16785429

endosperm protein body (cellular component, GO:0042735)
- Q9XHP1 (2S seed storage protein 1): located in, NAS PMID:10606554
- Q9XHP0 (11S globulin seed storage protein 2): located in, NAS PMID:10606554

lipid droplet (cellular component, GO:0005811)
- SOP2 (11-beta-hydroxysteroid dehydrogenase A): located in, EXP PMID:11950969; located in, EXP PMID:9816677
- SOP1 (Peroxygenase): located in, EXP PMID:9816677; located in, EXP PMID:10589521; located in, EXP PMID:18632804
- O04925 (Oleosin H2): located in, EXP PMID:9399587; located in, EXP PMID:12450125
- Q9XHP2 (Oleosin L): located in, EXP PMID:16436145; located in, EXP PMID:12450125
- Q9FUJ9 (Oleosin H1): located in, EXP PMID:12450125; located in, EXP PMID:16436145
- SOP3 (11-beta-hydroxysteroid dehydrogenase B): located in, EXP PMID:15331088; located in, EXP PMID:9816677

monolayer-surrounded lipid storage body (cellular component, GO:0012511)
- SOP1: located in, IDA PMID:10589521; located in, IDA PMID:18632804; located in, IDA PMID:9816677
- O04925: located in, IDA PMID:12450125; located in, IDA PMID:9399587
- Q9XHP2: located in, IDA PMID:12450125; located in, IDA PMID:16436145
- Q9FUJ9: located in, IDA PMID:12450125; located in, IDA PMID:16436145

nucleus (cellular component, GO:0005634)
- Q9FYV1 (Inositol-3-phosphate synthase): located in, ISS

biological_process (biological process, GO:0008150)
- P00054 (Cytochrome c): involved in, ND

lipid droplet organization (biological process, GO:0034389)
- O04925: involved in, IC PMID:12450125; involved in, IC PMID:9399587
- Q9XHP2: involved in, IC PMID:12450125; involved in, IC PMID:16436145
- Q9FUJ9: involved in, IC PMID:12450125; involved in, IC PMID:16436145

lipid storage (biological process, GO:0019915)
- O04925: involved in, IC PMID:12450125; involved in, IC PMID:9399587
- Q9XHP2: involved in, IC PMID:12450125; involved in, IC PMID:16436145
- Q9FUJ9: involved in, IC PMID:12450125; involved in, IC PMID:16436145

seed maturation (biological process, GO:0010431)
- Q9XHP1: involved in, IEP PMID:10606554
- SOP1: involved in, IEP PMID:10589521; involved in, IEP PMID:9816677; involved in, IEP PMID:21041098
- Q9XHP0: involved in, IEP PMID:10606554
- O04925: involved in, IEP PMID:12450125
- Q9XHP2: involved in, IEP PMID:12450125
- Q9FUJ9: involved in, IEP PMID:12450125

11-beta-hydroxysteroid dehydrogenase (NAD+) activity (molecular function, GO:0070523)
- SOP2: enables, EXP PMID:15331088; enables, EXP PMID:11950969

11-beta-hydroxysteroid dehydrogenase (NADP+) activity (molecular function, GO:0070524)
- SOP2: enables, EXP PMID:11950969; enables, EXP PMID:15331088
- SOP3: enables, IDA PMID:15331088

17-beta-hydroxysteroid dehydrogenase (NADP+) activity (molecular function, GO:0072582)
- SOP3: enables, IDA PMID:15331088

calcium ion binding (molecular function, GO:0005509)
- SOP1: enables, IDA PMID:10589521

estradiol 17-beta-dehydrogenase [NAD(P)+] activity (molecular function, GO:0004303)
- SOP2: enables, EXP PMID:15331088; enables, EXP PMID:11950969
- SOP3: enables, IDA PMID:15331088

inositol-3-phosphate synthase activity (molecular function, GO:0004512)
- Q9FYV1: enables, ISS

nutrient reservoir activity (molecular function, GO:0045735)
- Q9XHP1: enables, NAS PMID:10606554
- Q9XHP0: enables, NAS PMID:10606554; enables, IC PMID:10606554

piperitol synthase activity (molecular function, GO:0102915)
- CYP81Q1: enables, EXP PMID:16785429

Organism: Sesamum indicum
